Organism: Homo sapiens
Source: Alliance of Genome Resources disease annotations
Evidence codes: IAGP association of genotype and phenotype; IEP expression pattern

Associated genes (7):
- GSTM1 (glutathione S-transferase mu 1): implicated, IAGP PMID:22766250
- C3 (complement C3): marker, IEP PMID:2783924
- CFB (complement factor B): marker, IEP PMID:2783924
- VDR (vitamin D receptor): implicated, IAGP PMID:24880677
- LTA (lymphotoxin alpha): implicated, IAGP PMID:19225544
- HLA-B (major histocompatibility complex, class I, B): implicated, IAGP PMID:12198697
- TNF (tumor necrosis factor): implicated, IAGP PMID:12198697

Disease: erythema nodosum
A panniculitis that is characterized by sudden onset of painful, erythematous, subcutaneous nodules mainly localized to the pretibial areas. Lesions are usually bilateral and symmetrical, ranging from 1 to 5 cm in diameter.
Identifier: DOID:0080750
Parent terms: is a panniculitis; is a Drug Eruptions; is a Erythema
